Organism: Homo sapiens
Source: Harmonizome dataset Pathway Commons Protein-Protein Interactions
Set type: interacting protein
Association: protein-protein associations from low-throughput or high-throughput protein-protein interaction data
Measurement: association by data aggregation

Genes (306):
AGTPBP1, AMMECR1L, AMY2B, ANAPC15, ANP32E, APLP1, APP, ARL6IP4, ASXL1, ATF2, ATF3, ATF4, ATF7, ATP5ME, ATRNL1, AURKA, BATF, BCL3, BLK, BTBD10, BTK, BUD23, C1orf35, C8orf33, CABP1,
CACYBP, CALU, CAMSAP2, CARM1, CCDC158, CCDC28A, CCNB3, CCNG1, CEBPA, CEBPE, CEBPG, CHMP3, CLIP4, CLU, CNOT8, COPS4, CREB5, CREBBP, CSNK2A1, CSNK2A2, CTTN, CUL2, CYREN, DDIT3, DDX17,
DDX55, DENND6B, DEXI, DNAJC8, DRAP1, DUX3, DYNC1I1, EBAG9, EDF1, EEF1D, EGFR, EHHADH, EIF1AY, ELK1, ELK4, ELOF1, EP300, EP400, EPB41L4A, EPHB2, ERG, ESF1, ESR1, ETS1, ETS2,
FAM50A, FCER1A, FCER1G, FGF12, FGR, FIP1L1, FOSB, FOSL1, FOSL2, FYN, GAMT, GARIN6, GATA4, GCC1, GLB1, GLIPR2, GNL2, GOLM1, GRHPR, GSK3B, GTF2E2, GTF2F1, GTF2F2, HCK, HMGB2,
HMGN3, HNF1A, HRAS, HSP90B1, HSPA1B, HYCC2, IDS, IFRD2, IGHE, IKBKB, ILK, INTS3, IPPK, JAG1, JUN, JUNB, JUND, KANSL2, KDM2A, KDM4D, KHSRP, KLF3, LAS1L, LCK, LMNA,
LPAR1, LPAR2, LPAR3, LRRC59, LYN, MAF, MAFB, MAFF, MAN1A2, MAP1B, MAP2, MAP3K7, MAPK1, MAPK10, MAPK11, MAPK12, MAPK13, MAPK14, MAPK3, MAPK7, MAPK8, MAPK9, MAPKAPK3, MAPKAPK5, MARK3,
MATR3, MAZ, MECOM, MITF, MS4A2, MSL3, NACA, NCBP3, NCOA1, NCOA2, NCOA3, NCOA6, NCOR2, NEFM, NELFB, NFATC2, NFATC3, NFKB1, NKD1, NMI, NOC2L, NOL7, NOP16, NOPCHAP1, NOTCH1,
NPIPA1, NR3C1, NR4A1, NUCLEOLIN, OPTN, OTUD6B, PCLO, PDAP1, PHB1, PIN4, PKNOX2, PKP2, PML, PNN, POLB, POLR2E, POU2F1, PPARG, PPIG, PPM1B, PPP1R12A, PPP2R3B, PRKACA, PRR15, PSMC5,
PSMD4, RABEPK, RAD51AP1, RB1, RBM6, RELA, RGS7, RPL22, RPL23A, RPL29, RPL30, RPL39L, RPS11, RPS17, RPS25, RPS28, RPS6KA1, RPS6KA2, RPS6KA3, RPS6KA4, RPS6KA5, RPS6KA6, RPS6KB1, RPS6KB2, RPS6KC1,
RRP12, RUNX1, RUNX2, SART3, SBF2, SCHIP1, SDC1, SDC2, SDC3, SDC4, SERBP1, SERTAD1, SET, SF3A3, SIRT1, SLAIN2, SLC4A10, SMAD2, SMAD3, SMAD4, SMARCD1, SPACA9, SPANXN4, SPC24, SPI1,
SPRR4, SRA1, SRC, SRP19, SRPK1, SRSF5, SRSF9, STAT1, SUMO1, SUMO2, SUMO3, SUMO4, SUPT16H, SUPT6H, SYK, TAF1, TBC1D22B, TBP, TCL1A, TERF1, TLN2, TMA7, TMEM252, TMSB10, TPR,
TRIM44, TRO, TSC22D3, TSPAN2, TSPYL4, TTLL7, TUBB2B, UBC, UBD, UBE2D1, UBE2I, UBE2L3, UBE2S, UBR1, USF2, USP16, VCY, VDR, VRK1, WDR5, XBP1, YES1, YWHAB, YY1, ZFP91,
ZFYVE9, ZMYM6, ZNF133, ZNF239, ZNF622, ZNF652

Gene set: FOS
FBJ murine osteosarcoma viral oncogene homolog. The Fos gene family consists of 4 members: FOS, FOSB, FOSL1, and FOSL2. These genes encode leucine zipper proteins that can dimerize with proteins of the JUN family, thereby forming the transcription factor complex AP-1. As such, the FOS proteins have been implicated as regulators of cell proliferation, differentiation, and transformation. In some cases, expression of the FOS gene has also been associated with apoptotic cell death. [provided by RefSeq, Jul 2008] (NCBI Entrez Gene Database, 2353)
Link: http://www.ncbi.nlm.nih.gov/gene/2353
